Transcription factor: THAP3 (THAP domain containing 3)
Species: Homo sapiens
Database: ChEA3 tissue library, endocrine glands
Content: genes co-expressed with the factor in samples of this tissue

Co-expressed genes (300):
ZNF232, RP11-756A22.7, GTF2IP12, GLYCTK, PHKG1, RP11-15H20.8, FAM238A, OR7E38P, ZNF341, POLR1H, MTLN, MRPL46, DRC11L, NBEAP3, NR2E3, RP11-727A23.1, ATG101, SPNS1, RHBDD3, MNAT1, GFER, DNAJB13, AC000095.12, SLC37A4, MRPL36,
TRGV5, ADAM20P1, ZNF205, FOXC1, GXYLT1P4, C1QTNF9, RP11-17M15.2, RP11-384K6.6, AMZ1, PLA2G15, GPS2, EEF2KMT, FAM86FP, MAFA, ERVK3-1, ACR, SERTAD4BP, RP11-453E17.3, YTHDF3, ACMSD, RP11-574K11.31, CST13P, EMC9, PHF24, AP000347.4,
IGSF22, ZNF57, TRMT2A, RP11-401E5.2, TBC1D3I, TTC6, NME2, SPDYE1, OGFOD2, NUTM2B, H1-10, RP11-434D12.1, DNAH8, PLGLB2, SULT1A2, DUSP13B, HMGB3P20, GRIP2, PDPK2P, OBI1, IDI2, C6orf47, NUDT14, TRIM26BP, ZBTB32,
NEURL2, GPR79P, VPS11, KRT73, STRIP1, EOLA2, CARHSP1, ANTXRLP1, ADAD2, BEND3P1, GET4, FUT3, TPTE2, RPL23AP87, AGAP6, SNUPN, MYH1, CABLES2, TMEM39B, RP11-146B14.1, PGAM2, CD99P1, FAM53C, ULK4P3, TMEM258,
HSPBP1, ZNF267, RP11-113D6.10, NOC4L, UCHL3, EXOSC5, RP11-309L24.4, PRIM2, INHCAP, MED11, IGHE, BCL7C, PRSS51, RAB28P5, DES, CR848007.2, SIL1, PDZK1, ULK4P2, C20orf204, LMAN1L, AC005779.2, NUPR2, MBLAC1, RELT,
PSPC1P1, GPN1, ACTN3, DONSON, CDR1, CTXN2, TPTE, GARIN4, AC108938.5, E2F4, KRT17P4, FSIP1, FAM238B, ACOT6, ANG, MYG1, ZNF410, C16orf82, CTD-2192J16.22, CDIPTOSP, MPDU1, THOC6, RP9P, RP11-295P9.13, CDK11A,
MRLN, FAM91A1, C3orf38, GLUD1P2, GJA9, CA7, RP11-106M3.2, MMP12, ORAI3, RIOX1, MED6, MUSTN1, TXNL4B, LDC1P, RASA4B, DCP1A, RP11-274B21.2, MCMDC2, PFN1P3, TSLP, RP11-213G2.1, MYOT, SRA1, TSSK2, POLDIP2,
PPP1R2, DUXAP9, RP11-104H15.12, HPX, ATE1OSP, DDIT4L, BRINP3, NKAPP1, C1QTNF9B, ANKRD20A2P, AC009120.3, BMS1P4, RP11-794P6.2, TAS2R12P, CH17-472G23.1, CTD-2666L21.1, KIZ, BX004987.1, SAA2-SAA4, RP11-15B24.3, RP11-50E11.2, CHTOP, AP4B1, HNRNPA1P57, PDXDC2P,
RP1-152L7.5, CATSPERZ, RP11-23J9.7, ADAM21, PPIEL, ALX3, MED8, CADM3, CBR3, PDPR, CYP4F29P, ACSM4, MRPS31P5, AGAP5, GS1-259H13.13, RPL23AP1, PCBP2, PDZD9, ARL6IP4, FAM91A3P, COX20, DDN, TRPC5OS, TUBA3C, ADAM7,
PPP1R35, TP53TG3, RP11-262H14.11, CAPN3, ADAM5, NBPF5P, RP11-15B24.5, ST7, NKX6-2, PPP1R2B, BMS1P7, RP11-611O2.3, CXorf51B, STARD5, BMS1P21, RP11-458D21.5, CSNK1G1, CMTM2, CALML3, MCHR2, TRGV4, AC018804.6, RP5-937E21.8, NDUFV2, PCBP2P1,
RP11-249L12.1, IFITM4P, SLC25A24P1, GUCY2C, ADRB3, CFAP20, ANKRD62P1, XXBAC-BPG32J3.20, AC098826.5, PPP2R2D, RP11-322N21.2, RP11-402G3.3, RP11-84A14.6, HSFY2, ZNF705A, UGT2B17, OR10R3P, EMG1, DESI1, IGLL1, DEFB109D, RP11-55J15.2, AC131097.4, AC096579.13, CELF6,
BP-2171C21.2, RP1-172N19.1, MRPL35P3, CT476828.20, CTD-2547E10.6, EAF1, RNY4P13, MBL1P, BMS1P3, DUX4L17, SPTLC1P1, RPS10, COQ9, VDAC1P8, MT1X, FADS2B, ZNF761, DEFB109B, XX-FW81066F1.2, RP11-1223D19.1, RP11-343C2.7, RP11-303G3.6, SLC47A1P1, MRPL35, RP5-905H7.10
